chemical compound accumulation: normal (tyrosol)
Candida albicans SC5314, Candida Genome Database phenotype annotations

Parent terms: is a chemical compound accumulation: normal

Genes whose perturbation gives this phenotype (2):
- EFG1 (KilA-N domain-containing central transcriptional regulator EFG1): null, homozygous diploid, classical genetics, tyrosol production is essentially wild-type, but mutant does not show the time-dependent plateau in  PMID:16980403
- CPH1 (homeodomain family transcription factor): null, homozygous diploid, classical genetics PMID:16980403
